GO term: response to TNF agonist
Species: Canis lupus familiaris
Database: Gene Ontology annotations
Description: Any process that results in a change in state or activity of a cell or an organism (in terms of movement, secretion, enzyme production, gene expression, etc.) as a result of a TNF agonist stimulus.
Identifier: GO:0061481
Parent terms: is a response to chemical
Aspect: biological process
Evidence codes: IEA electronic annotation

Genes annotated directly (1):
- RPS3 (ribosomal protein S3): involved in, IEA
